# GOBP_POSITIVE_REGULATION_OF_ALPHA_BETA_T_CELL_ACTIVATION

Organism: Mus musculus
Source: MSigDB 2026.2.Mm, GO biological process

positive regulation of alpha-beta T cell activation

Members (77):
- Ada (adenosine deaminase)
- Anxa1 (annexin A1)
- Ap3b1 (adaptor-related protein complex 3, beta 1 subunit)
- Ap3d1 (adaptor-related protein complex 3, delta 1 subunit)
- Blm (Bloom syndrome, RecQ like helicase)
- Brd2 (bromodomain containing 2)
- Brd4 (bromodomain containing 4)
- Cbfb (core binding factor beta)
- Ccl19 (C-C motif chemokine ligand 19)
- Ccr2 (C-C motif chemokine receptor 2)
- Ccr7 (C-C motif chemokine receptor 7)
- Cd160 (CD160 antigen)
- Cd1d1 (CD1d1 antigen)
- Cd244a (CD244 molecule A)
- Cd24a (CD24a antigen)
- Cd28 (CD28 antigen)
- Cd3e (CD3 antigen, epsilon polypeptide)
- Cd55 (CD55 molecule, decay accelerating factor for complement)
- Cd55b (CD55 molecule, decay accelerating factor for complement B)
- Cd80 (CD80 antigen)
- Cd81 (CD81 antigen)
- Cd83 (CD83 antigen)
- Ep300 (E1A binding protein p300)
- Foxp3 (forkhead box P3)
- Gimap3 (GTPase, IMAP family member 3)
- Gimap5 (GTPase, IMAP family member 5)
- Gli3 (GLI-Kruppel family member GLI3)
- Gpr65 (G-protein coupled receptor 65)
- Hlx (H2.0-like homeobox)
- Hsph1 (heat shock 105kDa/110kDa protein 1)
- Ihh (Indian hedgehog)
- Ikzf1 (IKAROS family zinc finger 1)
- Il12a (interleukin 12a)
- Il12b (interleukin 12b)
- Il12rb1 (interleukin 12 receptor, beta 1)
- Il12rb2 (interleukin 12 receptor, beta 2)
- Il18 (interleukin 18)
- Il23a (interleukin 23, alpha subunit p19)
- Il2rg (interleukin 2 receptor, gamma chain)
- Il4ra (interleukin 4 receptor, alpha)
- Il6 (interleukin 6)
- Irf1 (interferon regulatory factor 1)
- Irgm1 (immunity-related GTPase family M member 1)
- Itpkb (inositol 1,4,5-trisphosphate 3-kinase B)
- Jak2 (Janus kinase 2)
- Klhl25 (kelch-like 25)
- Malt1 (MALT1 paracaspase)
- Mir326 (microRNA 326)
- Nckap1l (NCK associated protein 1 like)
- Nfkbid (nuclear factor of kappa light polypeptide gene enhancer in B cells inhibitor, delta)
- Nfkbiz (nuclear factor of kappa light polypeptide gene enhancer in B cells inhibitor, zeta)
- Nkap (NFKB activating protein)
- Nlrp3 (NLR family, pyrin domain containing 3)
- Opa1 (OPA1, mitochondrial dynamin like GTPase)
- Pnp (purine-nucleoside phosphorylase)
- Prkcq (protein kinase C, theta)
- Prkcz (protein kinase C, zeta)
- Ptpn22 (protein tyrosine phosphatase, non-receptor type 22 (lymphoid))
- Ptprc (protein tyrosine phosphatase receptor type C)
- Rara (retinoic acid receptor, alpha)
- Rasal3 (RAS protein activator like 3)
- Rhoa (ras homolog family member A)
- Ripk2 (receptor (TNFRSF)-interacting serine-threonine kinase 2)
- Runx1 (runt related transcription factor 1)
- Runx3 (runt related transcription factor 3)
- Sash3 (SAM and SH3 domain containing 3)
- Shb (src homology 2 domain-containing transforming protein B)
- Shh (sonic hedgehog signaling molecule)
- Socs1 (suppressor of cytokine signaling 1)
- Socs5 (suppressor of cytokine signaling 5)
- Syk (spleen tyrosine kinase)
- Tgfbr2 (transforming growth factor, beta receptor II)
- Tnfsf4 (tumor necrosis factor (ligand) superfamily, member 4)
- Tyk2 (tyrosine kinase 2)
- Xcl1 (chemokine (C motif) ligand 1)
- Zap70 (zeta-chain (TCR) associated protein kinase)
- Zbtb7b (zinc finger and BTB domain containing 7B)

Exact source: GO:0046635
